Gene set: ZNF510
Species: Homo sapiens
Database: Harmonizome dataset Pathway Commons Protein-Protein Interactions
Description: zinc finger protein 510.  (NCBI Entrez Gene Database, 22869)
Link: http://www.ncbi.nlm.nih.gov/gene/22869
Set type: interacting protein
Association: protein-protein associations from low-throughput or high-throughput protein-protein interaction data
Measurement: association by data aggregation

Genes (421):
A2M, ACACA, ACTB, ACTBL2, AHCY, AIFM1, ALB, ALDH3A2, AMPD1, ARG1, ARK2N, ATG3, ATG4B, ATG7, ATP1A2, ATP5F1A, ATP5F1B, BAG4, BCAS2, BCKDHA, BRIX1, C18orf32, C1QBP, C8orf33, CAD,
CALR, CBR3, CBS, CCT2, CDC5L, CDK11A, CDKN2A, CHD4, CKB, CLTC, CLTCL1, CNN3, COA6, COXFA4, CPSF1, CPSF6, CSNK2A1, CSNK2A2, CSNK2B, CSTB, CTPS1, CTSA, CUL3, DAP3, DAZAP1,
DDB1, DDX1, DDX17, DDX21, DDX24, DDX27, DDX3X, DDX5, DGAT2L7P, DHX15, DHX30, DHX57, DHX9, DKC1, DNAAF4, DNAJA1, DNAJC10, DSP, DUT, EEF1A1, EEF1A2, EEF1B2, EEF1G, EEF2, EFTUD2,
EIF4A1, EIF5A, EIF6, ELAVL1, ENO1, ENO2, EWSR1, EXOSC1, EXOSC10, EXOSC2, EXOSC4, EXOSC9, FASN, FAU, FBL, FLCN, FNIP1, FTSJ3, FUS, G3BP1, GABARAP, GABARAPL2, GAPDH, GAR1, GFAP,
GLA, GMPPA, GNL3, GPC4, GPC6, GRSF1, GRWD1, GSTP1, GTF2I, H1-0, H1-10, H1-2, H2AC4, H2AZ2, H2BC13, H2BC21, H4C6, HACD3, HADHA, HADHB, HAT1, HLA-B, HNRNPA0, HNRNPA1, HNRNPA2B1,
HNRNPA3, HNRNPAB, HNRNPC, HNRNPD, HNRNPDL, HNRNPF, HNRNPH1, HNRNPH2, HNRNPH3, HNRNPK, HNRNPL, HNRNPM, HNRNPR, HNRNPU, HP1BP3, HPRT1, HSD17B10, HSD17B4, HSDL2, HSP90AA1, HSP90AA2P, HSP90AB1, HSP90B1, HSPA1B, HSPA1L,
HSPA4, HSPA5, HSPA6, HSPA7, HSPA8, HSPA9, HSPD1, HSPE1, HSPH1, IARS1, IGF2BP1, IGF2BP2, IGF2BP3, ILF2, ILF3, IPO5, KBTBD6, KCNH2, KEAP1, KHSRP, KPNA2, KPNB1, KRT1, KRT10, KRT13,
KRT14, KRT16, KRT2, KRT24, KRT5, KRT6C, KRT71, KRT75, KRT9, KYAT3, LARP1, LGALS3BP, LGMN, LLGL1, LSM2, LYAR, MATR3, MCM3, MDH2, MIF, MOV10, MPP2, MSH6, MTHFD1, MTREX,
MYBBP1A, NAP1L1, NCOA7, NEDD4, NEK9, NIP7, NIPSNAP1, NIPSNAP2, NKRF, NOP2, NOP58, NPM1, NSMAF, NUCLEOLIN, NUDT1, NUDT16L1, NUDT21, NUP210, NUP88, NXF1, PABPC1, PABPC4, PCBD1, PCBP1, PDHB,
PDIA6, PDXK, PFN1, PLOD1, PLRG1, POFUT2, POLR1A, PPA1, PPIA, PPP1CC, PPP2CA, PPP2R1A, PPP2R2B, PRDX1, PRDX2, PRDX3, PRDX4, PRH2, PRKAA1, PRKAG1, PRKCI, PRKCZ, PRKDC, PRPF19, PRPF40A,
PRPF6, PSMB1, PSMC4, PSMD1, PSME3, PTBP1, PUF60, PWP1, RAB3GAP2, RANBP6, RBBP4, RBM14, RBM25, RBM28, RBM39, RBMXL2, RCBTB1, RCN2, RFC5, RNMT, RO60, RPF2, RPL10, RPL10A, RPL10L,
RPL11, RPL12, RPL13, RPL14, RPL15, RPL18, RPL18A, RPL19, RPL21, RPL22, RPL23, RPL23A, RPL24, RPL26L1, RPL27, RPL28, RPL3, RPL30, RPL31, RPL36, RPL37A, RPL4, RPL5, RPL6, RPL7A,
RPL7L1, RPL8, RPLP0, RPLP1, RPLP2, RPS10, RPS13, RPS14, RPS15A, RPS16, RPS17, RPS18, RPS2, RPS20, RPS23, RPS24, RPS25, RPS3, RPS4X, RPS5, RPS6, RPS7, RPS8, RPS9, RRP1,
RRS1, RSL1D1, RTCB, SDHA, SDHB, SEC23A, SEC23B, SEC24A, SEC24B, SEC24C, SERBP1, SF3B1, SF3B3, SFPQ, SLC25A3, SLC25A5, SLC25A6, SLK, SMAD1, SMARCB1, SNRNP200, SNRNP70, SNRPA, SNRPB, SNRPC,
SNRPD1, SNRPD2, SNRPD3, SNRPE, SNRPG, SPTAN1, SQSTM1, SRRM2, SRSF1, SRSF10, SRSF3, SRSF5, SRSF7, SSB, SSBP1, SSR4, STBD1, SYNCRIP, TAF15, TBC1D15, TCP1, TEFM, TEX10, TFG, THOC6,
TIA1, TIAL1, TIMM50, TMEM160, TNRC6B, TOP1, TPI1, TRA2A, TRAP1, TSR1, TSR2, TUBA1C, TUBA4A, TUBB, TUBB1, TUBB2A, TUBB4B, TUFM, TXN, U2AF1, U2AF2, U2SURP, UBA52, UNC80, VIM,
WBP2, WDFY3, WDR77, XRCC5, XRCC6, XRN2, YAE1, YBX1, YBX3, YTHDC2, YTHDF2, YWHAE, YWHAQ, YWHAZ, ZC3H4, ZC3HAV1L, ZFP14, ZNF267, ZNF33A, ZNF460, ZNF875
